Organism: Macaca mulatta
Source: Gene Ontology annotations
Aspect: molecular function
Evidence codes: IBA biological aspect of ancestor; IEA electronic annotation

Genes annotated directly (7):
- ATP1A4 (ATPase Na+/K+ transporting subunit alpha 4): enables, IEA; IBA
- ATP4A (ATPase H+/K+ transporting subunit alpha): enables, IBA
- ATP1A2 (ATPase Na+/K+ transporting subunit alpha 2): enables, IEA
- ATP1B1 (ATPase Na+/K+ transporting subunit beta 1): enables, IEA
- ATP12A (ATPase H+/K+ transporting non-gastric alpha2 subunit): enables, IBA; IEA
- ATP1A3 (ATPase Na+/K+ transporting subunit alpha 3): enables, IEA
- ATP1A1 (ATPase Na+/K+ transporting subunit alpha 1): enables, IEA; IBA

GO term: P-type sodium:potassium-exchanging transporter activity
Enables the transfer of a solute or solutes from one side of a membrane to the other according to the reaction: ATP + H2O + Na+(in) + K+(out) = ADP + phosphate + Na+(out) + K+(in).
Identifier: GO:0005391
Synonyms: P-type sodium:potassium-exchanging ATPase activity; sodium/potassium-exchanging ATPase activity; sodium/potassium-transporting ATPase activity; sodium:potassium exchanging ATPase activity; sodium:potassium-exchanging ATPase activity
Parent terms: is a P-type sodium transporter activity; is a P-type potassium transmembrane transporter activity
